Organism: Homo sapiens
Source: GenCC gene-disease validity submissions

Genes (1):
- PNPLA6 (patatin like domain 6, lysophospholipase): definitive (autosomal recessive, ClinGen) PMID:15051870 PMID:18313024

Disease: PNPLA6-related spastic paraplegia with or without ataxia
Identifier: MONDO:0100149
